GO term: dolichyl-phosphate-mannose-protein mannosyltransferase complex
Species: Gallus gallus
Database: Gene Ontology annotations
Description: A complex that possesses dolichyl-phosphate-mannose-protein mannosyltransferase activity; usually includes members of the PMT1 and PMT2 protein subfamilies.
Identifier: GO:0031502
Synonyms: protein O-mannosyltransferase complex
Parent terms: is a mannosyltransferase complex; is a membrane protein complex; is a endoplasmic reticulum protein-containing complex; part of endoplasmic reticulum membrane
Aspect: cellular component
Evidence codes: IEA electronic annotation

Genes annotated directly (2):
- POMT1 (protein O-mannosyltransferase 1): part of, IEA
- POMT2 (protein O-mannosyltransferase 2): part of, IEA
